# Exonucleolytic Trimming to Generate Mature 3'-End of 5.8S rRNA Fm Tricistronic rRNA Trans (GO:0000467)

Organism: Homo sapiens
Source: Enrichr library GO Biological Process 2026
Set type: genes annotated to a Gene Ontology biological process
Resource: http://www.geneontology.org/

Genes (9):
- ERI1 (exoribonuclease 1)
- ERI2 (ERI1 exoribonuclease family member 2)
- ERI3 (ERI1 exoribonuclease family member 3)
- EXOSC10 (exosome component 10)
- EXOSC2 (exosome component 2)
- EXOSC3 (exosome component 3)
- EXOSC7 (exosome component 7)
- EXOSC8 (exosome component 8)
- EXOSC9 (exosome component 9)
